# GOBP_SYNAPTIC_VESICLE_MEMBRANE_ORGANIZATION

Organism: Mus musculus
Source: MSigDB 2026.2.Mm, GO biological process

synaptic vesicle membrane organization

Members (48):
- Rims1 (regulating synaptic membrane exocytosis 1)
- Syt9 (synaptotagmin IX)
- Cplx3 (complexin 3)
- Prrt2 (proline-rich transmembrane protein 2)
- Rab3a (RAB3A, member RAS oncogene family)
- Stx11 (syntaxin 11)
- Doc2a (double C2, alpha)
- Stx19 (syntaxin 19)
- Ap3b2 (adaptor-related protein complex 3, beta 2 subunit)
- Syt7 (synaptotagmin VII)
- Syt4 (synaptotagmin IV)
- Syngr4 (synaptogyrin 4)
- Syt2 (synaptotagmin II)
- Syt5 (synaptotagmin V)
- Rph3a (rabphilin 3A)
- Snap47 (synaptosomal-associated protein, 47)
- Snap29 (synaptosomal-associated protein 29)
- Cacna1b (calcium channel, voltage-dependent, N type, alpha 1B subunit)
- Erc1 (ELKS/RAB6-interacting/CAST family member 1)
- Syngr2 (synaptogyrin 2)
- Rimbp2 (RIMS binding protein 2)
- Stx1b (syntaxin 1B)
- Cplx1 (complexin 1)
- Snapin (SNAP-associated protein)
- Syt13 (synaptotagmin XIII)
- Doc2b (double C2, beta)
- Vamp2 (vesicle-associated membrane protein 2)
- Syt11 (synaptotagmin XI)
- Snap25 (synaptosomal-associated protein 25)
- Syngr1 (synaptogyrin 1)
- Syngr3 (synaptogyrin 3)
- Vamp1 (vesicle-associated membrane protein 1)
- Cplx2 (complexin 2)
- Stx2 (syntaxin 2)
- Rims2 (regulating synaptic membrane exocytosis 2)
- Grik5 (glutamate receptor, ionotropic, kainate 5 (gamma 2))
- Tor1a (torsin family 1, member A (torsin A))
- Syt8 (synaptotagmin VIII)
- Erc2 (ELKS/RAB6-interacting/CAST family member 2)
- Doc2g (double C2, gamma)
- Snap23 (synaptosomal-associated protein 23)
- Unc13a (unc-13 homolog A)
- Rph3al (rabphilin 3A-like (without C2 domains))
- Ap3b1 (adaptor-related protein complex 3, beta 1 subunit)
- Syt1 (synaptotagmin I)
- Stxbp1 (syntaxin binding protein 1)
- Ap3d1 (adaptor-related protein complex 3, delta 1 subunit)
- Cplx4 (complexin 4)

Exact source: GO:0048499
